Compound: PD091727
Species: Homo sapiens
Database: Probes & Drugs

Targets (4):
- ADORA2A (adenosine A2a receptor): biochemical pActivity 6.41; cellular pActivity 6.84
- ADORA3 (adenosine A3 receptor): cellular pActivity 5.24
- ADORA1 (adenosine A1 receptor): biochemical pActivity 6.45; cellular pActivity 5.68
- ADORA2B (adenosine A2b receptor): cellular pActivity 9.16
